Organism: Homo sapiens
Source: Harmonizome dataset DisGeNET Gene-Disease Associations
Set type: disease
Association: gene-disease associations curated from genetic association studies
Measurement: genetic association by data aggregation from genome-wide association and other genetic association studies

Genes (44):
STK11, PMS2, CDC73, SAG, BMP2, PIK3CD, CASP1, PTEN, SMAD5, CRELD2, ACVRL1, BMPR2, PTCH1, MYH11, MUC5AC, MBL2, SMUG1, IL1B, SLPI, ELAVL1, CDKN1B, PTGS2, GREM1, TGFA, CDX2,
PIK3CG, IL6, BCS1L, DCC, CRP, PIK3CA, TLR4, TLR2, ADA, CTNNB1, APC, MUTYH, PDX1, BMPR1A, ENG, TP53, SMAD4, TNF, PIK3CB

Gene set: Juvenile Polyposis Syndrome
An autosomal dominant disease that is characterized by predisposition to hamartomatous benign polyps in the gastrointestinal tract, specifically in the stomach, small intestine, colon, and rectum. (Human Disease Ontology, DOID_0050787)
Link: https://www.disgenet.org/browser/0/1/0/C0345893
